Organism: Homo sapiens
Source: miEAA, Published Diseases mature

microRNAs (125):
hsa-let-7b-3p hsa-let-7d-3p hsa-let-7f-1-3p hsa-miR-103a-2-5p hsa-miR-10a-5p hsa-miR-10b-5p hsa-miR-1180-3p hsa-miR-1233-3p hsa-miR-1260a hsa-miR-1260b hsa-miR-128-3p hsa-miR-1285-5p hsa-miR-1296-5p hsa-miR-1303 hsa-miR-130b-5p hsa-miR-139-5p hsa-miR-1468-5p hsa-miR-148a-5p hsa-miR-148b-5p hsa-miR-151a-3p hsa-miR-181a-2-3p hsa-miR-186-5p hsa-miR-18a-3p hsa-miR-1908-3p hsa-miR-1910-5p
hsa-miR-210-5p hsa-miR-2110 hsa-miR-26a-5p hsa-miR-26b-3p hsa-miR-28-3p hsa-miR-29c-5p hsa-miR-3074-5p hsa-miR-30a-3p hsa-miR-30a-5p hsa-miR-30b-5p hsa-miR-30c-5p hsa-miR-30d-5p hsa-miR-30e-3p hsa-miR-3127-3p hsa-miR-3150a-5p hsa-miR-3157-3p hsa-miR-3158-3p hsa-miR-3173-5p hsa-miR-3180-5p hsa-miR-323a-3p hsa-miR-323b-3p hsa-miR-324-5p hsa-miR-328-3p hsa-miR-330-5p hsa-miR-339-3p
hsa-miR-340-3p hsa-miR-345-5p hsa-miR-3605-3p hsa-miR-361-5p hsa-miR-3615 hsa-miR-363-3p hsa-miR-371b-5p hsa-miR-378a-5p hsa-miR-3909 hsa-miR-421 hsa-miR-423-3p hsa-miR-425-5p hsa-miR-4326 hsa-miR-4435 hsa-miR-4454 hsa-miR-4512 hsa-miR-4659a-3p hsa-miR-4661-5p hsa-miR-4742-3p hsa-miR-4746-5p hsa-miR-4755-5p hsa-miR-4772-3p hsa-miR-4781-3p hsa-miR-484 hsa-miR-487b-3p
hsa-miR-5001-3p hsa-miR-5006-3p hsa-miR-5010-3p hsa-miR-505-3p hsa-miR-505-5p hsa-miR-550a-3-5p hsa-miR-550a-3p hsa-miR-550a-5p hsa-miR-5581-3p hsa-miR-561-5p hsa-miR-5690 hsa-miR-5701 hsa-miR-576-5p hsa-miR-584-3p hsa-miR-589-3p hsa-miR-589-5p hsa-miR-610 hsa-miR-618 hsa-miR-625-5p hsa-miR-641 hsa-miR-642a-5p hsa-miR-6505-3p hsa-miR-6513-3p hsa-miR-654-5p hsa-miR-659-5p
hsa-miR-664a-3p hsa-miR-664b-3p hsa-miR-671-3p hsa-miR-6754-3p hsa-miR-6762-3p hsa-miR-6783-3p hsa-miR-6797-3p hsa-miR-6806-3p hsa-miR-6807-3p hsa-miR-6817-3p hsa-miR-6818-3p hsa-miR-6837-3p hsa-miR-6842-3p hsa-miR-6859-3p hsa-miR-6866-3p hsa-miR-6868-3p hsa-miR-7155-3p hsa-miR-758-3p hsa-miR-766-3p hsa-miR-7848-3p hsa-miR-7855-5p hsa-miR-93-3p hsa-miR-937-3p hsa-miR-942-5p hsa-miR-943

microRNA set: Alzheimer's Disease upregulated
